Gene list: Lung v1-L1-Mesothelial
Species: Homo sapiens
Database: Enrichr library Azimuth 2023
Set type: marker genes of a cell type
Resource: https://azimuth.hubmapconsortium.org/

Genes (9):
DMKN WT1 ALDH1A3 C3 PRG4 ITLN1 DSC3 MGARP SLPI
